Set: cellular response to interleukin-6
Species: Homo sapiens
Database: Harmonizome dataset GO Biological Process Annotations
Description: Any process that results in a change in state or activity of a cell (in terms of movement, secretion, enzyme production, gene expression, etc.) as a result of an interleukin-6 stimulus. (Gene Ontology, GO_0071354)
Link: http://amigo.geneontology.org/amigo/term/GO:0071354
Set type: biological process
Association: gene-biological process associations from curated gene annotations
Measurement: association by literature curation

Genes (12):
- CRIPTO (cripto, EGF-CFC family member)
- CCL2 (C-C motif chemokine ligand 2)
- RELA (RELA proto-oncogene, NF-kB subunit)
- PID1 (phosphotyrosine interaction domain containing 1)
- CAMP (cathelicidin antimicrobial peptide)
- NFKB1 (nuclear factor kappa B subunit 1)
- ST3GAL6 (ST3 beta-galactoside alpha-2,3-sialyltransferase 6)
- PTGIS (prostaglandin I2 synthase)
- MYB (MYB proto-oncogene, transcription factor)
- PHB1 (prohibitin 1)
- SELPLG (selectin P ligand)
- TRAF7 (TNF receptor associated factor 7)
